# fructosamine catabolic process

Organism: Gallus gallus
Source: Gene Ontology annotations
Aspect: biological process
Evidence codes: IEA electronic annotation; ISS sequence or structural similarity

The chemical reactions and pathways resulting in the breakdown of fructosamine, a fructose molecule containing an amino group in place of a hydroxyl group.

Genes annotated directly (1):
- ALDH1A1 (aldehyde dehydrogenase 1 family member A1): involved in, IEA; ISS

Identifier: GO:0030392
Synonyms: fructosamine breakdown; fructosamine catabolism; fructosamine degradation
Parent terms: is a fructosamine metabolic process; is a amino sugar catabolic process
